Transcription factor: MAX (MYC associated transcriptional regulator X) (part 1 of 5)
Species: Homo sapiens
Database: TFLink, small- and large-scale evidence

Targets (17172):
SCP2, GOLGA4, DHH, LMNA, TCAF2C, PRKAB2, NACC1, MRTFA, BLK, PLXNB2, PACSIN2, ADARB2, ABI3, IARS2, CDC42EP2, ZNF594, ST6GAL1, MECOM, IGHE, STAC, PGRMC2, ZBTB32, GRM6, ARHGAP10, LRRC70,
FAM171A1, NUP93, DNAJC19, R3HDM1, UCHL1, TRGV1, GGT6, CACNA1B, PCOLCE2, S100A14, PACRG, FBXO38, RXFP3, RPAP1, ZBTB1, UBE2V1, FIGLA, CDC16, ITPR3, TSPAN9, P4HTM, SIRT2, INTS15, PPP2R3A, DIAPH1,
TEAD3, IL22RA1, BCL2L1, RNGTT, MTARC2, SFXN2, CADPS2, MOXD1, TENT5C, ZNF689, STAP1, TREML4, SSX1, TBC1D1, RNFT2, C1QL2, CEP57, ZBTB18, CLEC10A, ANP32B, MMP1, NECTIN1, HRK, MUCL1, PLA2G4F,
TMEM184A, ZDHHC9, PTGES, AKAP4, MGME1, CCDC28A-AS1, C1orf146, MAGEL2, DCST2, GSTO2, FGD3, ALOXE3, SLC25A32, STAM2, TMEM125, WDR77, DYDC1, SKIC2, CCR3, MAML3, HLX, PJA1, P2RY2, PTPRE, CARTPT,
DNER, CRYZL1, PRICKLE3, ZMAT1, PRAM1, SLIT1, TMEM219, STRADB, CCDC63, ELAVL2, SLC25A23, CAPN8, TTC7A, RCE1, CACNB2, ICA1, C8orf58, CHAT, OPLAH, THEMIS2, TCAP, LMNB1, RARRES1, URI1, MIEF1,
MXD1, ZAP70, LEFTY2, LRP3, PVALB, BRME1, LENG1, MYH11, INTS1, DTWD2, JAK3, YIPF6, OGA, PROCA1, CCDC9, MRPL38, SPO11, FERD3L, DDX28, MMP9, PPP1R12B, SAAL1, SPMIP9, GNPNAT1, MCF2,
DHX16, PRRG4, RHBDF2, THOC5, CAVIN1, TMEM51, FADD, SNX17, RUBCNL, PARVA, PENK, SUPT7L, CRTAP, RPL23A, IGLV2-8, SMARCAD1, C11orf87, GSDMC, SLC25A12, DENND2A, SHQ1, DGKZ, RAPGEF1, HDAC1, GDPGP1,
CMPK1, MECR, LMAN2L, CHAC1, ARMC5, TSSK6, TEX10, LAMTOR5, TPRKB, PIPOX, UBE2O, CD276, ERAS, VMAC, UTF1, POLA1, MAOA, ARMC9, COPS9, GJB6, GP1BB, SCG2, MRPL39, ERAP2, HTT,
HSPB8, DPP8, SEPTIN4, GAL3ST2, MAPRE1, KIF26B, PRRT3, AGPAT5, TM9SF2, SNORC, HHEX, DEFB124, HCAR3, RIOK1, ANKRD18A, MAST2, GLTP, DHX36, SLC6A11, ZNF799, XKR8, MAGEA12, VAT1L, RAB25, WDR18,
CDC42SE2, PCDHGB2, UCP3, ASF1A, B3GLCT, LY9, SNTA1, NEK11, GHR, PDPR, ZNF34, FZD9, AVL9, ACADSB, SLC25A24, IGLV7-46, ELAPOR2, RGS2, C1QBP, CARMIL2, BCAS4, CAV2, UBE3B, TMEM161B, KRT40,
UBR7, RFX1, TMEM108, PLA2G3, CWC15, CLCA1, CHAF1B, PAGE2B, DCLK3, OCRL, PPEF2, BRD1, POC1A, MAPDA, UBE2Q2, RNF121, MAP4K4, SVOP, PPIL6, BNC2, APOBEC3A, FASN, CD200, KMT2E, THAP7,
MEOX2, IFT27, EVL, ACTR3, TOMM20, WASHC2A, EGFL7, PAQR4, LTBP2, ITIH5, SKAP2, DNMT1, LRRC8A, G6PC2, ALK, BCL2L14, NRAP, USP38, CFAP206, LCOR, SLC35F6, FRMPD4, STEAP1B, WDR25, HLTF,
BRI3BP, ZNF586, CWC27, RBPMS, NOS3, ZNF462, GNAQ, RAN, ZNF564, EPB41L4A, SLAMF9, TSFM, TERB1, CT62, TMEM235, SLC22A11, BRD8, RD3, ZC3H12C, TNIP3, POU2AF3, ADCY6, CALHM1, INSYN2A, CACNA1H,
SNX9, FLNA, ZDHHC22, MTMR1, TMEM272, C1orf50, OSGIN2, THSD7A, RGS7BP, GTF2IRD2, MAP7, ANKDD1B, PGLYRP4, DLG2, HOGA1, IQCC, SHLD2, LARP1B, OTX1, RANGAP1, HIPK1, TDRD7, CTPS1, CCDC154, ZBTB5,
GARS1, KCNQ4, VPS37B, STT3A, UBALD2, GEMIN2, SEMA4G, CSAD, DYNC1H1, CLDN7, C3orf49, SIRPA, ADGRE1, AASDH, CNNM3, LY6E, MRPL2, CSNK1A1, TWSG1, NDFIP2, PTTG1, TOMM40, CCDC85B, GFRA4, ZDHHC24,
CDKL4, STMN3, VPS11, PRRX1, ZNF732, FAM240C, RIMOC1, EPAS1, UCN2, IGDCC3, WDR44, CHRNB2, CMBL, PPP1R2, BORCS8, NUCKS1, CPNE6, OR10S1, MBLAC2, CNOT6L, NPAT, AK8, TRAPPC9, MSL3, INHBB,
TRAJ27, CHD3, SEMA6C, ZNF517, MVB12B, H2AC18, PARVG, RNF138, WDR55, LRP5, ABHD15, GOSR1, CHD5, JPH2, SAMHD1, H2BW2, KCNB2, DCAF13, ZCCHC18, HRAS, MNDA, RAB11FIP3, FAM169A, SMAD4, HPN,
INPPL1, PELP1, RBM15B, THOC2, MEX3D, ALPK2, TTI1, GDF9, NSMAF, CHRM2, TPGS2, MKS1, IYD, RAMAC, SLC35B4, MYBPH, TTPAL, LOXL1, CLTRN, NTRK1, KCNK17, P2RX2, EPHX4, UBE2Q1, SLC12A5,
DMBT1, SERPINF2, CNTN1, SNAP25, SMYD5, IGLV1-51, RAB19, MEGF8, CBR3, POLR2M, NUP62, MERTK, BCR, NHSL2, TAB1, ESPN, BRINP2, RNF217, CCL15, NIPSNAP3B, PCDH10, AZI2, CDPF1, SLC15A2, TRAJ45,
TRBC1, CREB3L4, ANKRD63, CD80, MC2R, C11orf24, PNPLA1, MLANA, GCNT3, TREML2, TPCN1, AMN1, SLA2, RCOR2, SEPTIN5, PTRHD1, AMFR, CLDN14, CNOT1, GNS, SBSN, RBM4B, CD53, SESN3, B3GNT9,
MAX, PSMG2, KALRN, NIF3L1, GIPC1, TAB3, ASPM, RGS10, TTC36, UBASH3B, GRPEL1, SIAH1, CALR, PKLR, ACP3, USF2, SLC37A2, SEC62, BCL7A, CACNB4, ART3, OPA3, WASHC3, PCDHA2, HEY1,
SKOR2, PLCB3, NONO, ACE2, ATP5ME, TRPV4, MRPS18B, CFAP100, GAS2, SCRIB, TGFBR2, C22orf15, TFCP2L1, ESAM, TMTC2, ATP11A, TMEM14A, STXBP6, GNG2, DAAM2, TK2, GOLGA6L2, HERC2, TCTN1, SOX18,
CDC27, UIMC1, GOLGA8R, RABIF, PRKDC, GCC1, EPDR1, PPM1H, MAPKAPK3, SPPL3, ACAP2, CC2D2A, CDIP1, OVOL3, SNX25, MSANTD2, MOGAT1, CHURC1-FNTB, MRPL41, TUBA1A, ABR, CTSO, UNC45B, ATP5MF, TXNDC9,
CASTOR1, ARMH1, PYY, ZNF582, GPD2, PRXL2C, ACSM5, SMC1A, RAB5A, UBXN6, USP39, ZNF738, SAMD9, MMP24, CHST2, C9orf72, CCDC137, DRC11, KIAA1614, TATDN1, CARNS1, MTCL1, UBALD1, RPL26L1, CYTH2,
EEA1, ZNF165, SLC27A4, GLYCTK, ADGRV1, PARP6, REEP1, MIB2, PRADC1, DDX19A, DCAF12, SAMD3, IL9R, SLC2A12, SERP1, KLRG1, KRT15, PHETA2, NIPSNAP2, AP1M2, CHD7, CCDC88C, NFIX, KRT34, NFKBID,
RIPK4, RAP1A, GOLGA1, MRPL36, SLIRP-OT1, PRSS45P, PPFIA2, ERMARD, ABHD14B, TRAJ22, C1orf185, CACNG6, ISG20, GPR137C, SACM1L, ATP1B2, SGK1, TRIM32, PNKP, ZCCHC14, CDK1, CDH26, CDK2AP2, DUSP26, KCNK12,
CD68, KY, DSCR4, ZNF414, MPP2, UXS1, IQCB1, ADGRL1, ATP5MC3, CXCL17, LIFR, RHOH, PRIM1, GAP43, PGF, SACK1A, ERO1A, NUP210L, GIGYF1, SV2B, FMR1NB, GPRIN1, PNMA5, NCAM2, C6orf52,
MYEF2, PKN2, CAB39, PPP1R1C, MTMR11, DNAJC25, PPP1R8, RAB3C, SUN3, FANCE, CKS2, FJX1, MMRN2, PRSS56, GGA2, TRIM46, STYK1, NUDT2, WARS2, WTAP, BCLAF1, GBP3, SUMO3, GOLGB1, LTO1,
ERLIN1, MAGI3, PTPN23, AP3S1, QPCT, CYP2A7, SYCP2L, ETS1, TRIM33, MRGBP, DNAH7, TTC19, NEFH, ZNF726, PEMT, SLC28A3, DRC3, ZMAT4, RPS6KB1, EAF2, PAF1, UNG, ARHGEF10, CYTH4, LSM8,
AJAP1, ARHGAP40, SLC44A4, MMS19, CSTF1, H2BC11, CDKN2A, DMRT2, FBL, HYCC1, CYP4F22, GPA33, ARK2N, TICAM1, CLMN, HYAL2, RNASEH2B, RPS4X, MED30, ZIC3, KLHL11, GAPVD1, CASP10, RADIL, HOXB7,
DKK2, MPC2, RPEL1, PSMA7, PITPNM2, ZNG1C, GTF2IRD2B, ZSWIM2, MAP3K20, MARK4, SRGAP2, SLC25A26, STK17B, FNDC3A, GABARAPL1, MLLT1, BRD3OS, ARMCX5, CADPS, WSB1, ORC2, MORC2, MYMX, SMIM10, UGT1A6,
HDX, PPA2, FOXK2, RPSA, ACCS, HSD17B11, ELAPOR1, PSMB5, STAR, USP51, WNK4, SPDL1, YLPM1, FGF19, FCSK, DGCR8, HIPK3, ATP6V1C2, NXT2, CDC42EP1, SLC6A4, LAD1, TMPRSS3, SPMIP8, SUSD1,
SSC5D, CLN3, NFATC3, NEK9, SMARCA2, CCDC171, TP53, CBLB, PIF1, FAM78A, TOMM7, ATP6V1G1, ROPN1B, MC5R, GPX7, VEGFC, MLNR, RNF141, HDAC6, CD164, ALDH3A1, ZNF878, P4HA2, EAPP, MBOAT2,
DUSP13B, RB1CC1, ZNF862, SST, GCDH, ATP5PF, PHF7, ACTMAP, TGDS, KMT5B, CTSA, SLC26A9, MTG1, ADK, ELL2, DLGAP2, RASGRP4, CAPN5, ST18, PFN4, NTMT2, SLC35G6, C11orf91, FUOM, CYP2C18,
MPEG1, MTMR7, ZNF546, ZNF282, GMPPA, PPIG, CNOT12, MAPK13, HSD17B13, MYBPHL, ATOH7, CITED1, POLR2H, BTBD1, ACVR1, DMAC2L, FMC1, FBXO15, NLRP4, NEDD9, TNFRSF6B, HMGXB4, RBBP8NL, HEPN1, CD180,
BEND7, RELL2, TMEM170A, ING5, RBMXL1, YIPF7, HSPA6, DDN, FKBP9, TAT, NBPF15, TNPO1, STX8, CNN1, GUCA1B, CELSR3, SUMO2, DCLRE1B, PPP2CA, AQP1, ZNF335, RNASE1, PHLDB2, DDX51, MRPS21,
NCOR1, TOR1B, EDIL3, ZP3, FGFR3, GATAD2B, IL17RD, FNDC5, ORC4, PCP2, PLEKHD1, RSU1, HDAC3, NUDT11, MROH5, CCDC175, CAVIN4, FERMT3, VPREB1, ONECUT3, ELK4, ZNRD2, EFHD1, SLC26A6, BBOF1,
SCARF2, SOX15, FAM234A, NFIL3, BPNT2, PXMP4, LSR, CDKL5, CUZD1, UMAD1, RAB40C, LGMN, NUDT15, SAMD11, RAB20, RBMX2, LHFPL4, HOXA3, NKX2-3, ECI1, ZSCAN2, BOD1, MLLT6, FLT3LG, TDG,
NOP2, RAB18, NLRP11, ST6GALNAC1, WIPF2, SPACDR, NACC2, MTNR1B, TBXA2R, SCYGR3, QPCTL, TMEM259, ULBP1, PCDH8, EIF2D, AP1S1, FBXO39, SMAD5, CCDC121, CRP, EMC3, DACH2, PSMG3, PSD3, ZSCAN1,
OSBPL7, CAPN9, LAMP5, MYH14, PRUNE1, MAD2L2, ADSL, ACO1, MXRA5, ETNK1, NKX2-1, KRTAP19-2, PTPN20, EXO1, ATP5F1A, VGLL3, UBA7, GPR135, NF1, RCC1L, PIP5KL1, ZNF800, TRIM27, FIMP1, MRC2,
CFAP251, WDR54, CA3, KLK12, DNHD1, RBAK, RABL2B, PKMYT1, SLC5A1, TRAJ10, C4orf54, WDR49, TMEM134, MYL12A, SLC35D2, ANKDD1A, ZNF839, AGGF1, BNIP3, PDZD7, FAAH2, RANBP10, CYP2D6, BRIX1, HIGD1B,
TUBG1, KRABD5, SMARCA5, METTL25B, FAM3A, UFD1, MASTL, MYO18B, KCNMB4, TMEM247, CABP1, NCR2, TMEM82, DRAM2, RIDA, KLHDC4, HSF2BP, TMTC4, HPD, NETO2, C11orf71, TTLL6, UCHL3, ANAPC11, RAB38,
EIF1, FKSG62, LRP10, JAK2, IGLV3-10, PRKAR1A, THAP10, RAB21, RNF41, ZC3H15, FST, ELL3, MPPE1, MEX3A, SLC2A10, DNAJC6, OVOL1, ATF2, MSI1, TRMT61B, PIWIL4, LDLRAD1, STARD6, VLDLR, OR2AG2,
R3HDML, SF3B2, DSCR8, TRAM1, NLGN2, MTCH2, SALL1, ADGRB2, SERTM1, KCNJ13, KDM4A, RFLNA, TARS2, MYL3, SCX, ADA2, TUBA3D, WDR11, PRKCA, USH1G, SPATA31H1, WDFY1, MS4A1, PNOC, PKN1,
FAM43B, PARM1, COL6A1, ZNF358, MEMO1, IL24, SHB, ATG2A, KCTD7, CNKSR2, TTN, CWC25, HLA-DMA, NDUFV2, ASB1, OASL, GOT1, SLC35F4, RUSC1, AHSA1, CSMD1, ACKR3, PEX10, EEF2KMT, BCL7B,
FHL1, ITPR2, LRRIQ1, SYN2, SMG8, CDK2AP1, SLX9, SRRT, OSBPL8, TAP2, APCS, OS9, KRABD3, SACK1C, MYH6, CISD2, TCN1, INTS4, SEMA4A, H1-10, KIF3C, METTL18, ZCWPW2, CBLIF, MAPK7,
KLHL8, TCAF1, PTP4A1, ICAM5, TLE3, EPB41L1, DPH6, RCN2, PSMD14, BPIFB3, USP43, GFAP, IFIT2, TSLP, CDH3, SERPINH1, ZNF224, POLK, AK1, PARVB, SORBS1, PSG1, ZFX, DOCK10, SLC19A1,
SLC2A14, RXFP1, CFAP74, GIMAP5, FRZB, RNF186, DTYMK, CBL, RBL2, CR1L, STRIP2, MRPS23, C19orf38, NPAS3, BMPR1A, CRB2, ADGRG3, TSPAN3, GDPD4, MTRNR2L3, SPAG17, LRRC47, CRACD, ARPC5, DCTPP1,
PCBD2, PRNT, DUSP28, FAR1, CA6, GRID2, SLF1, SERPINA9, SKA1, PRXL2A, DARS2, NFYA, OR51D1, IL10RA, ELMOD3, RRM1, FGF14, SMIM38, INPP4B, RAC2, BLZF1, PNPT1, SLC22A16, TCEAL1, REEP6,
ANO3, SLC24A2, GFUS, KCNAB3, DERPC, ALDH8A1, RAD23B, ZNF516, CIDEC, RNASEH2C, PC, PAGR1, ULK3, LIG3, STK32B, GTF2A1, ZNF567, ATP6V0C, CTU2, PCDHB2, ACIN1, COMT, ALDOC, SARS2, PSMD9,
COX5B, VPS45, PSAPL1, HMBS, POLD1, KDM2B, DLEC1, SLC6A16, VIT, TMPRSS4, FARP1, SLC7A5, SOCS7, LARP7, ZBTB45, SEPTIN6, PHKB, IL17RC, ACP2, CACNA1F, TMEM68, SCFD1, FTH1, ANAPC10, SNX31,
NCAPH2, DNAJC10, RGS1, KDM6B, OTUD4, RBFA, PSPC1, UBA2, PRKCH, SPART, BSN, NLGN1, KCND3, DIXDC1, EEF1AKMT3, GNL3L, SHISA4, FNIP2, TRAP1, AKAP8, PTPRD, WFDC12, SYCE2, TMEM260, RHOT2,
CCRL2, ADI1, PGAP3, HSPBP1, STMND1, ZNF449, ZBED4, ATP6V0A2, TRBV11-3, ZNF407, TRAPPC6A, TMEM167A, LYSMD4, ZNF750, SLC18A1, ZNF792, RPS18, TBL1XR1, OR7G3, ACSM3, ACER1, MTSS2, ACSBG1, SEMA3C, ERP27,
PSRC1, ITGA3, HGD, ZNF670, MOCS3, UNKL, GPSM2, DNAH14, EFCAB7, RAB9B, BAK1, NKX6-1, DMWD, UCK2, PCF11, CERK, TRPC7, DLX2, METTL21A, AMDHD2, CEP44, WFDC5, MS4A3, GPX3, GALNT3,
SYNC, PMS1, CCDC71, ENDOG, SFXN5, BCL2L10, CHCT1, ZUP1, ZBTB2, TMEM213, DEUP1, PNMA6E, PTPN14, INAFM2, PLIN5, CEP170B, LIPA, ENTPD8, PFKFB4, PNMA6F, SLC35A4, RNF169, ALG3, AKAP1, SGF29,
TMEM35B, ZNF660, PID1, CRIP1, SAP30, RPL10A, MED12, RSAD1, SLC47A2, ROS1, MYO5C, SGMS2, NANOS1, BMS1, NAALADL2, CEBPG, PTPRZ1, PNLIPRP2, CYB5D2, SERPINB5, ENTPD7, CYP4F12, HPSE2, IGLJ5, PREP,
HELZ, FBXL6, GAK, CDCA3, DDX55, CUEDC1, SYN3, FBXO5, UPF3B, KATNBL1, PSME2, PRKAR1B, RPA3, SUB1, MED23, PPIH, RNPEPL1, RCC2, SVIP, GALNT17, PYURF, RBM5, TICAM2, CCDC138, KIF21B,
NUDT8, C11orf97, ZNF557, CNOT11, ARL8B, MFSD8, BPGM, DPY19L3, PALD1, VCPIP1, HNRNPD, MDGA1, DDAH2, CFAP144, SHROOM1, MR1, OR6T1, NT5DC3, PYCR2, PDLIM5, ZNF286A, CTSH, LGI4, SLC39A4, TMC2,
REV1, FBXL18, SLC16A2, AHCYL2, CCDC160, COPS2, STMN2, MALT1, TDH, MYRFL, STX1A, CYB561D2, TTC39B, SEC22A, MTO1, APBA2, STK33, TRMT10B, MCM4, GSE1, TRIO, TRIM39, DROSHA, NR1H4, NOTUM,
LGALS9, NCLN, MRPL34, NEDD1, APOA2, PRORP, SCLY, EPB41L5, RPS3A, GLYR1, NYAP1, SNAPC3, TSGA10IP, SPTAN1, C2orf69, S100A6, SPOCK1, PAIP2B, BACH1, ZNF608, PNISR, ACTR3B, TMCO1, RBM39, ADM,
IFT80, NBPF26, ATR, ICAM2, TBC1D12, VSTM2A, PRR23C, OTUD6A, IFI16, UQCC6, ARHGEF38, FSTL4, LRCH4, TRGV5, ACTN4, SMIM18, CBY3, CERKL, AFAP1L2, CNGA1, SOHLH1, RASA4B, PCDHGC4, MVP, AK4,
ORMDL3, IZUMO4, PPP2R5D, PGP, PAGE4, C2CD2L, SPMIP3, RFPL2, POLR1E, IL12RB1, SMG7, POGLUT3, LNPK, YTHDF2, KCNJ11, C4A, LARGE2, VMA21, GPR160, GFM2, DCT, MNX1, WDR6, CHMP7, ACKR4,
TNFRSF19, CFAP57, ENTPD1, POLR3D, RPGRIP1L, ANLN, ARHGAP21, CYP27C1, ERVK3-1, KIDINS220, PGM2L1, FOXJ1, BAALC, ATG13, POLB, CASQ1, H2BC14, CNTNAP3C, CXXC5, GREB1, NDUFA1, TMEM237, ZKSCAN8, CCBE1, ART4,
APLP2, PLPPR1, NLRC3, PSMD8, TSPAN17, DIMT1, NEFL, ARHGAP18, FIGN, CDNF, TMIE, EBLN1, HOMER1, ETNPPL, ZNF668, ACAP3, KMT2C, HPCAL1, RAB3A, CA12, KRT7, PRDM13, NEBL, HPRT1, TBC1D23,
ASB6, MAPKAPK2, ASXL3, MELTF, SLC16A5, TSPAN8, ZNF568, GABARAP, KRTAP5-4, RMDN3, MCIDAS, FAM111A, KRTAP1-4, RAD9B, TGS1, PHYH, ZNF621, UGT2B4, TBCCD1, SPATA17, HMOX2, IL15RA, PLAA, TFAP2A, POP5,
MTHFD1, SETD3, RIOX1, ZDHHC3, RBM48, CHPT1, ZNF576, C1orf52, LYPD1, HYDIN, SLC7A2, HYI, ELAC1, CCDC152, FAM234B, CADM4, SLC30A1, SSX2IP, AOX1, POMGNT2, MFN1, ZNF331, ZYG11B, TRMT13, PLK3,
DUSP9, DLEU7, TMCC2, NAPEPLD, RTCA, SLC35E1, MORN5, ADD2, PLXNA2, GLT1D1, KRT20, TAFA2, VRK1, TMEM47, FRRS1L, APOH, PHACTR3, CFAP43, DTX3L, NHP2, UPK3A, SPATA7, SLC2A13, GAMT, NUDCD3,
LGI1, MUC2, HIGD2A, SNAPC4, PRELP, RNF150, TTLL5, MIER2, DSCAML1, CDX1, ITGB7, C12orf71, PPP1R14A, PRMT2, CCPG1, TSHZ2, ZNF85, NPHP1, WHRN, ELF1, PCIF1, SETD1A, LIG4, HOXB1, AKNA,
PHKG1, SEMA4C, ADIPOR1, MAP3K8, DYNLT3, ABCF1, AIMP2, ADAMTS19, POLI, FABP7, GGT1, CPB1, LRP1B, PCMTD1, MICAL3, MISP, SGO2, ASB4, RASSF10, TMEM79, CDC14B, COL18A1, ETV4, TRIB2, HIF1A,
MYO1F, CFAP210, PTPRA, RASAL3, BSX, SPICE1, SMIM36, GLIPR1, SLC1A6, RNASE4, AAMDC, RPP25, CACNA1G, BMP7, IKBKG, TRPM4, POLR1A, CEP295NL, COPS3, HSP90AB1, IL33R, FSTL3, RD3L, HES7, CCDC122,
SFTPB, SGSM3, LONRF1, ZNF25, EFNB1, BRMS1, BORCS5, CERT1, DENND4A, C16orf95, PSME3IP1, ABHD14A, GJB3, RBBP6, RMI1, CIMAP3, TNFRSF25, WDR83OS, C1QA, TMEM212, COL5A1, LPIN1, GALNT14, PTPRM, PHAF1,
APOA5, SOBP, TACR1, GAL3ST4, C6orf89, LRRK1, GRK4, USPL1, WWC3, HIP1, PDE4DIP, KHK, KRTAP10-8, MAPK1, GRHL3, HLA-DMB, PDCD6, RNF212B, TXNRD1, KCNJ5, FAM216B, IL7, MSH3, MTA2, ELF3,
FOXA3, ZNF585B, CRIP2, KLHL4, DUSP10, TIA1, UMOD, NLK, CH25H, TGM2, GCNT1, UBXN1, SRGN, ATG12, TRIM68, MME, NFIA, RSPRY1, TUSC1, P4HA1, NCR3LG1, KRTAP12-2, LIN7A, ELMOD2, ITGAX,
TYW2, RSRC1, KIF26A, CFHR5, ALDH18A1, USP33, CREB3L1, SLFN12, LPL, SOX11, GMCL1, TRAF6, PBX2, LENG8, FOXRED1, RGCC, BCL9, TFEC, ASH1L, ARRB1, CEP70, INCA1, DEGS2, CAMK1, DOK2,
RIMS1, ARHGEF33, UBXN2B, ADGRF1, SPP1, OR7A5, BEX3, TBC1D16, RTL6, FBXW7, ZSWIM3, FBXL5, PEX14, TRAJ47, ENKUR, FNDC4, SH3GL1, CES4A, REM2, RHCE, RBBP8, MS4A14, BOK, RABEP2, EXTL1,
FLRT3, CD70, MCM3, RPP25L, HOXA11, TTC16, WIF1, TNFRSF11A, GPR137, CGNL1, NPM2, KANK2, CDCA2, SDHC, PUS7, BABAM1, SAXO6, DDX21, METTL16, RAP1B, RFX4, TRBV5-5, EIF3G, IGF1, UNC119B,
MESP1, NDUFAF1, OR4D9, PUDP, RAPH1, PDSS1, CCDC34, MYOF, ACTN1, ATG4B, IP6K3, C1orf35, ZFY, COPS7A, TBC1D24, SERPINI1, LMO7, RPL10, ZSCAN5C, PTDSS2, G2E3, NFYC, C5AR1, CASKIN2, GLB1L3,
DEPP1, ABCA1, FBXL17, NGEF, RHOBTB2, CATSPERZ, LRRC8C, NEXMIF, PIGT, RPL37, SPAST, MSX2, IGF2, CGB1, TIMP3, MARCHF1, CELSR1, LIME1, VAX2, GATA3, TNFAIP6, SALL4, POU2F1, SLC25A51, PHLDA3,
TAF7L, ABHD12, CIMIP6, MRFAP1L1, HPCAL4, PTPN3, MAIP1, IGHJ1, NDST1, DNAJC17, CLSPN, LRRC63, TRAV18, EFNA1, CD86, COL4A2, SRCIN1, SUPT3H, COL6A3, ETV7, CHD8, RHBDD3, MYL2, TRIM3, RPN1,
RSPH4A, SERINC1, MGAT4A, CEMP1, CYP20A1, PLEKHM1, KLF4, RASAL1, C1QTNF9B, MFGE8, RAB1A, ERF, NCAPD3, ATP6V1D, GPC4, NKPD1, TDP1, WDR26, IGF2BP3, ABCD3, TRIM59, PLAC1, ATL3, PRPF6, H1-4,
PPOX, FAM161B, ZNF227, CLDN15, PHF23, AP3D1, SLC8A3, COQ7, IFITM10, NQO1, RPS6KA4, NR1D1, GPRC5C, FAM163B, SLC1A3, PCM1, GASK1B, TMEM176B, SRPRB, ARF1, ZBTB43, TP63, STKLD1, ANKRD40, DPEP3,
CCDC82, QARS1, TRAM2, TAF5L, GM2A, DTX1, RFT1, TRIM17, VILL, IGHJ2, ACTL6B, FOXS1, TMEM150B, DCBLD2, FEM1B, ARAP1, ZNF385A, LPIN3, INMT-MINDY4, FGF21, ANXA8L1, PDGFRB, IGLL5, WDR17, TDRD15,
TUBA4A, HEATR4, IGLV2-33, SMARCC1, POM121C, ACTR1B, ZNF433, KRTAP10-11, HSD3B7, GPR65, PAQR8, RTL8A, HTRA3, RYR1, NUP155, ATP5MK, TEX53, STK24, H2BC26, FASTKD4, ATF3, H2AC21, TAF13, HEPACAM2, ARHGAP19,
FAM3B, ANKK1, TOX3, ZNF696, NDUFC2-KCTD14, BCAT2, KCTD4, B4GALT7, LONRF3, HOXA9, ZSCAN25, CLDN4, MANF, NIBAN3, STON1, TRBV20OR9-2, INTS5, EHBP1, ITIH4, ELOVL5, GABRA1, GPR151, TZMP1, TUBGCP2, PTHLH,
PDX1, NR4A1, TSR2, CAPN1, CYRIB, KRTAP7-1, MSANTD4, TRPM2, TAPT1, HKDC1, HUNK, SYTL5, DDHD1, LRGUK, FAM32A, TIMM8B, CHDH, CSK, EMC8, OGFOD2, ARSG, RNF227, ANGPTL2, SLC47A1, PMEL,
PELO, USP7, PKD2, MINK1, ANKRD54, OCEL1, WIPF1, METRNL, NLRP10, SP100, IQSEC1, PYDC1, CBLC, SUSD4, KCNC1, VWA7, PRICKLE4, CREM, NASP, SMYD1, UST, GID4, JPT1, ZBTB47, BEGAIN,
IQSEC3, IL37, TMED6, MAP6D1, ZC3H3, TRIM47, OOSP4A, TMEM123, RWDD2B, UNC119, GPRASP3, RAP1GAP2, SRD5A3, FAM219B, ARMH3, PACSIN3, TEKT1, GNAO1, STARD5, FAM86C1P, RND2, CTSZ, PGPEP1, CIB1, CHTF8,
TRAPPC14, TRAV12-2, DRD4, RELB, IFT70A, TNRC6C, ERGIC3, PDE2A, BDP1, ZSCAN21, SLC45A1, SLAMF6, TSPAN6, PET117, TRBV6-1, GORAB, TMEM132A, LGI3, LMBR1, LETM2, CDA, CAT, HYAL1, OGFRL1, KATNAL1,
ZDHHC21, TRA2B, SYNE3, ARG1, SYNE2, U2AF1L4, C6orf120, LRPAP1, SLC41A1, ROPN1, PPP2R1B, GHRHR, GNMT, TBCEL, ALKBH2, NTSR1, NIT2, ZC3H11D, SLC35B1, MYL12B, WNK1, ATP2C2, IL40, SHOC2, DZIP1,
RNF112, ZNF169, MCM2, GLRB, IRS1, ZCCHC9, SLAIN1, CPA6, FAAP100, ADPGK, ZNF724, STEAP1, CENPVL3, TCEAL8, FBXO4, TLCD4-RWDD3, OSBPL5, NPPA, RAP2C, CLIP3, GPR139, NR2C1, ZNF510, GTPBP4, SELENOS,
CABIN1, CALU, PIK3R4, HOXA4, C5orf47, TIMM22, ELF5, SHANK3, PPBP, HPS1, ZNF141, ADAMTS17, NUP188, AUP1, PTPN18, SMC4, TULP3, SLC25A28, ACAN, CNN3, RAP2B, SPAG8, MARCHF5, PPP4R3A, ZDHHC15,
RWDD1, NENF, NPC1, LCNL1, FOXI1, IQGAP1, FAM220A, SF3A3, MARCHF9, TCF25, NIPA1, CMAS, IL1RAP, CCDC178, POFUT1, ZNF467, SLC12A7, CDH4, ABHD8, CNOT9, ACOXL, NAA50, AACS, GABRG3, IP6K2,
CHD1, BLCAP, GPS2, LIPH, ZNF589, CAMLG, CEP350, RAB11FIP5, TRUB1, NUP35, TM4SF19, CD300C, ZNF443, IFT25, ACP6, PARP1, BLTP1, IL1A, CD58, PRPF19, BAG4, ZNF512, LAPTM4B, EIPR1, HES1,
FGF3, NEDD8-MDP1, KICS2, NPS, C2orf15, DPH5, CCDC187, AKAP19, NEB, DNAJC5G, ACAT1, PIP4P1, TLR3, TPM4, ZFAND2B, MGST1, NCOR2, FSCN1, PHC3, TIPE3, DYNLL2, CDC37L1, PLEKHA2, HCST, KIF6,
FOXL2NB, BLVRB, FRMPD2, POMT1, CUL9, ARHGAP42, TMED2, STRN, TTLL11, PFKL, METTL4, EXD3, AIP, HOXD12, UCHL5, RAD17, NPAS2, WTIP, MAGEC1, EIF3I, CMTM6, MYOM3, ISM2, RPL6, BRD9,
CATSPER3, DYNLT2, F7, FANCM, PAPOLA, TLCD4, ATP9A, RAX, CDK18, USP48, MMAB, GLRX2, RGS16, SLC25A19, CELF2, LILRA4, JMJD7, ENTPD5, TUBGCP4, PSMB10, IGHJ3, PDE4A, CHST8, SYCP1, ROPN1L,
TMEM42, CLECL1, SMAD9, ATXN2, KPNA3, SYT16, PTGER1, TAF1D, TRAV12-1, ARFGAP1, SIGIRR, MT-ND3, ALKBH6, EID3, TRMT11, CRTAC1, DMRTA1, ZNF334, NUDT4, PITHD1, SKOR1, CSMD3, TTC5, SDHAF3, HTR4,
C2orf72, STEEP1, SLC22A14, DZIP1L, ANO6, FGF20, AJUBA, KCNA7, E2F3, HAO2, HNRNPA1L2, JTB, ZNF285, PLIN1, MIOS, NOXRED1, EPHA5, RUNX1T1, ATG4C, ZNF541, LPA, RALGDS, CFAP97D1, MCRIP2, HNRNPU,
XRCC2, RAD9A, GSG1L, TLR10, ZNF740, TLR6, VAMP5, HSD11B1, WNT10B, BAIAP3, KRTAP4-4, DDX3Y, ZNF107, MGAT4C, MDM2, ME1, YIPF5, TSEN2, NUMB, PCYOX1, XK, ARSL, ZNF83, UTS2B, PTCD3,
HFM1, MGAT2, CCNI2, VPS13A, WDFY2, OR2B11, ZNF436, PRDX3, SMIM12, CCDC194, THBS2, IFT38, FES, CPAMD8, ZC3H10, RRAS2, PKD1L3, MLN, BDKRB1, SHISA7, LIN7B, TOGARAM2, GPR17, EYS, ZBTB39,
DDX54, DSC3, NOB1, STYXL1, BRAP, SLC20A2, KRT6A, CLASP2, FAM240A, TM2D3, DPH1, ECH1, C12orf57, VDR, RNF34, CEP128, NT5DC1, INO80C, FBXL4, PRSS57, VARS1, STK11, MISO1, IL20RB, KRT23,
PHLDB3, PALM2AKAP2, ZBTB6, C9orf152, MORN1, USHBP1, ATP2C1, PI4K2A, METTL1, KCNK15, CAPS2, TMEM210, CEP164, MACROH2A1, ZNF747, SMIM10L2B, POC1B-GALNT4, PLEKHG3, FRYL, EFCAB6, ETV5, DNAJC9, SDR39U1, CCNB2, MILR1,
ADAM10, FKTN, TUBB1, WDR82, SLC13A2, C18orf54, MRPS18C, ASB16, CAVIN2, RTCB, FBXO16, ZNF845, CNDP2, VCL, PPIB, MAPK8IP3, GGA1, SLC35F1, FAT1, APLP1, VCAM1, ACADL, SMG5, CDC42EP4, NDUFV1,
CCDC106, TLCD5, TOLLIP, LDLRAD4, GADL1, INSC, ACOT2, CDC42, TSKU, ABHD16A, POLH, PCDH12, IL15, GJD2, TBXT, ABCB10, RFX8, NEUROD1, AJM1, PI4K2B, CFH, OSR1, EFNB3, MAP3K14, MRAP,
ALDH1L2, TRIM72, SMLR1, SDCCAG8, AP5M1, KIR3DX1, TRPC5, WNT10A, CST8, DNAAF9, BAG6, ARFRP1, CAPN15, TADA2B, LDHAL6B, KCNH1, XRN2, RPAIN, DORIP1, GNB5, BRI3, ANKRA2, TARBP2, BNIP2, COPZ1,
AKAP5, ZNF229, SLC7A3, C1QL4, HHIP, FLVCR2, CYP2E1, EIF3M, ACTR3C, GSR, RHOD, VDAC2, ENHO, PARP15, XTBD1, DKFZp434P228, CALR3, FGFR2, NEURL1, SLC39A13, USE1, ZDHHC11B, ZNF343, PARS2, RBKS,
KAT7, NXN, EPC1, RBM23, STAT4, RAB11FIP4, UQCC5, HMMR, FRMD4A, TMEM135, TEX15, SMIM5, TPD52L1, COX19, EZR, TLE1, TMEM200C, ITGA1, SFMBT1, GEM, COL9A2, PLPP4, ZNF766, ZNF248, BRINP1,
TUBB4A, NDUFS3, CFP, DNAJC3, AK6, SUN5, CLDN10, SFTPA1, CACNB1, TMEM144, PAPPA, STUM, ATRX, RPS5, CLIC4, CDH20, SPACA6, RAB3D, SCN8A, EPN2, FDPS, CEACAM7, PYGO2, HECW1, IFT20,
GINM1, RUNDC3B, SPATA46, CEP192, EXOC3, NTMT1, CEPT1, ZMYM6, A1CF, FBN3, CCZ1B, STX17, A3GALT2, FRAS1, CEP170, PSMC6, BTN3A3, C20orf96, NRIP2, C6orf136, OR9I1, FOXP1, FBLIM1, TICRR, ZNF311,
ARHGEF11, COL6A2, RRP15, MBD3L1, SECISBP2, PRRG1, ZBTB34, EID2B, SDHD, ZNF616, DENND5B, TAF3, KANK3, SMIM7, KLK8, TMEM74, ABCA3, CALM1, GDE1, DDI2, MMP2, TRAF3, DNAH5, DMC1, EMC4,
CASTOR2, EEF1AKMT4-ECE2, UGDH, MLX, TRIP12, OTOG, KLHL18, MMP3, DNAJC13, PSMA1, FRMD8, IL17B, CAV1, OGFOD1, SMPD1, KNCN, CYB5A, ZNF461, DHRS9, MMEL1, GORASP2, FUBP1, UBN1, PTPDC1, TMPRSS6,
ITGA6, TJAP1, PSD2, OLFML3, DENND1C, ADRA2C, TMT1B, ASIC2, EIF1B, STON2, TP53I3, ZC3H11A, MYPOP, WDR53, ATL2, CLPTM1, DLG1, DOK3, ODAD2, FBXL14, MAGEF1, ZFAND5, CPSF4L, IL4I1, TXNDC11,
EMC6, MTFR2, CDH12, XBP1, H1-0, MAN2A1, CGREF1, TRAJ54, MRGPRX4, LETM1, ZFAND1, CST11, STOX1, SMIM20, MARVELD2, IFT172, HLA-DPB1, RPL14, GFOD2, TEX29, PAK4, PCNX4, LSM1, ERMAP, IQCH,
LIMK1, KCTD5, SAMTOR, MEAF6, SNTG2, DEFB1, ZMYND12, MRPL14, LDAH, CACNG7, RGS5, TSSC4, CTSF, DNAJC27, PRELID2, CIROZ, MCTP2, TMPRSS5, VPS29, HMGB3, HM13, ZNF3, CADM1, GSTM4, MOCS1,
RASA4, RTL8C, MYOM1, ALPK1, GSDMA, ZSCAN32, TMEM200B, PPARD, XRCC5, DDX5, C15orf61, TELO2, AGO2, ZNF511-PRAP1, SRXN1, BRWD1, WRAP53, SCARB1, COLQ, CDH1, NEO1, APH1A, ALKAL1, RNF11, TYK2,
TMEM140, DIP2C, ZCCHC7, SRF, LIAT1, TAMM41, NGRN, CCDC186, RNF4, KIF18B, TMEM190, ASB13, UNC5CL, ASB2, CCDC24, ST6GALNAC6, GTF2E2, TTF2, DENND4B, ISG15, EMILIN3, DRC1, CD3G, AOC2, CHL1,
UBL5, SMIM26, CD55, CYP26C1, AMACR, PHACTR2, DAGLB, CDADC1, ADPRH, TLK1, F2RL3, CFAP58, CNNM4, SSTR2, ZNF709, AAMP, RPL28, PDAP1, PTGDR2, NME1, TTC21A, CEP85, IQGAP3, TUFT1, EIF3J,
CST5, BPNT1, DUSP19, PODN, KLHL17, PLXNC1, PICALM, C2CD4D, BICC1, FLNB, CYP2B6, CEACAM6, PLP2, TMC7, ASB18, FAM111B, CTNNA2, PCDHGA11, PRPF3, GDF10, PLEKHA8, RCVRN, ZNF805, MAP2, MTX1,
PEDS1-UBE2V1, MKRN1, ROBO3, RNASEK, MRPS14, B4GALT1, A2M, BEX2, HIRIP3, THSD8, CTPS2, KLHL22, GSDMB, KDM6A, PIM2, AP1G1, MYH9, EFL1, PDK4, CRYBG1, CLN8, CHSY1, KCNK1, GRIN2A, CLASRP,
C9orf50, TRAF3IP3, RSPO4, NARS1, NUP54, AGO4, ZNF502, BAIAP2L1, IFRD2, TM6SF1, CFAP52, ZNF33A, C8orf44, BHLHE23, DDX20, NPY1R, SERPINE1, COQ2, LLPH, ZNF625, GPR35, EME2, PDZK1IP1, CDCP2, CITED2,
VSIG4, HTATIP2, GNG14, SLC27A6, H2BK1, GTPBP1, FN3KRP, TMED4, CGAS, ANGEL2, KLHL20, EMC7, GPANK1, CRISP2, SCGB1C1, CLDN24, CREG1, SMIM1, CORIN, SLC41A3, ZNF253, CHRNB4, GAS2L3, SCN5A, PGAP6,
ERBB2, ASH2L, SP1, CRNKL1, PEX39, DDX43, TAF2, CCDC18, PCK1, TM4SF4, LHFPL5, EMX1, MYDGF, TTC13, LCP2, C4orf36, BTN2A2, LUC7L3, MRPL9, PCBD1, SLC12A1, PAX4, DGKK, SLC1A1, RASA1,
ZNF232, MDK, CD38, LCN15, IGLJ6, ZNF609, POLA2, SDF2L1, LOC730098, MAP1LC3B2, CST6, PAEP, OTUD6B, ASCL1, ZBTB11, RPL3, TNNT2, PAX5, TOB1, DBP, COX7A2, MISFA, RARS1, SUN1, ULK4,
ATPAF1, NFATC1, CCDC27, RRP8, NHS, EIF4EBP2, PPP4R3B, PDCD1, GPR158, SPPL2C, SH2D3A, INHBC, GTF2H2C, SP5, SUPT5H, HDHD3, PLG, LCMT2, NKX2-6, SMARCE1, SLC25A45, SYT7, CELF3, CHCHD1, ZSWIM4,
SFRP4, C6orf132, DLEU1, CD69, ECPAS, MPHOSPH8, SCN7A, MT-ATP8, SLC71A2, HAPLN3, KRT17, ELFN1, ANKRD45, OTUD5, RNF215, EIF5A2, ACTR8, DCSTAMP, CD8B, TCF7, CEP55, MT1F, TIGAR, PARPBP, PHKA2,
GTF3C6, RECQL4, ABCB9, PSG2, USP30, LRIF1, HPSE, RAP2A, SLC25A11, PEA15, SLC39A7, DNAJC5B, NADK2, PARK7, LIPC, TNFSF4, ZNF780A, NMB, FBXO22, TPM3, LRRN3, LTV1, TPR, ICAM3, TLR4,
SAE1, GTF3C1, ODC1, NFXL1, RHNO1, TNNT3, FAM110A, DDX60L, TECPR1, SNX2, CPT1B, BCS1L, RYR3, SYBU, KRTAP10-4, DDX50, CCNQ, CLPTM1L, KASH5, IGLV4-69, FGA, FGL1, RETREG1, MAFG, CDH7,
MINDY4, ZMYM2, SLC38A8, RUNX3, PIGG, TLX2, MYBL2, SLC1A5, CPE, PRSS35, SHROOM3, GPD1, MMP26, TMEM106B, RNF32, CCND2, DRC4, RB1, FAHD2B, BANP, YTHDF3, DUS3L, SLC35E3, PRIMPOL, IRF8,
FAU, C8B, ABLIM2, CPNE7, NANP, LRP6, MITF, GAS7, IL4R, CYSRT1, SHISA2, ZFYVE21, DNAAF6, GOLGA8B, SPAG16, CMTR1, SEMA5B, SERTAD4, AEBP2, NUDT5, ARMS2, CUL7, CCDC7, VHL, SP8,
LRRTM2, RUMY1, NCOA4, IGKV2-24, AFF1, GPR157, UBR5, RNF144A, ZNF416, HDAC11, ZNF625-ZNF20, INHBA, TMEM109, SKI, DHRS2, GRIN2D, LRFN4, POM121L12, CCL2, ATP6V1C1, STMN4, PTCHD4, PTGER2, SLC7A11, MT1M,
FAM178B, B4GALT3, KSR2, COLEC11, KLRG2, PCDHB3, APBB1IP, SH2B3, IL17C, IKZF5, TRAIP, MYOT, BIRC5, DAB2, CMC4, MS4A10, ARMCX6, AGBL3, ABHD3, GTF2H1, GUCY1B1, TRRAP, SUPT16H, NMNAT3, PPP1R3C,
CUEDC2, ZMAT2, NFYB, SRMS, WARS1, DSTN, KTI12, CD244, ADAMTSL1, AP2A2, RIMS4, RILPL2, FBP1, MSL1, LRRC4C, ASCC3, RNF144B, EPHA6, BUD31, POLDIP2, POLR3C, PWWP3B, RAB35, AQP3, CPEB4,
COLGALT1, CCDC88B, NIBAN1, CLCF1, NUBPL, SERINC3, ZNF134, SARNP, TMEM245, ZMYM4, SREK1IP1, PHF5A, USP36, VPS41, TJP1, NAGA, ECHDC3, CEBPZ, EZHIP, ICE2, RPH3AL, PRRC2A, GCSAM, FAXDC2, CCDC134,
FHIT, ALDH4A1, HMX3, SAXO4, OAT, ATP6AP1, C12orf56, ZNF205, SET, COL11A2, PDHB, SAMD9L, RAB9A, PTPA, MANBAL, SLC26A11, MFAP1, RGPD8, KCNN1, OPN3, UBAC1, RPS24, FCRL1, PARD3B, PCDHGB1,
KCNMB1, TIGD3, LHFPL2, DNAI3, HOXC4, RACGAP1, LSM4, CXCL5, OLIG2, LANCL1, MLF1, TOX2, SNRPN, SELENOI, DTWD1, C21orf58, ENPP1, GDF7, CAPN2, CFAP90, SMARCD1, CTSS, TYRO3, CLCN6, SH3BP1,
ZBED3, CYP26A1, CCDC191, IL17RE, LYN, GLIS1, PPP1R18, PPHLN1, CPED1, C10orf71, TMEM80, SPR, ZFAT, ANKHD1, FAM241B, TMEM145, FAM167A, TRAJ12, SEC11C, OCIAD2, SSH1, WDR46, INCENP, RASGRP1, ZNF138,
GPRASP1, ANO10, NGB, MAP2K7, MND1, SH2D3C, NFKBIZ, PARD6B, DRD2, SLC39A11, FOXN2, ERCC3, TRIT1, NRG2, TADA1, PDZD2, AFTPH, ZBTB25, DMXL2, HOXC6, CILP, OSBPL9, SP2, ZNF665, ATF7IP2,
COX18, TMX1, NUDT7, ANGEL1, COA7, LZTR1, CLOCK, MYH7, REXO4, PLCH1, HORMAD2, TIMM10B, PDK2, SEMA4D, MTURN, TOX, CATSPERT, CSKMT, RALBP1, LYPD3, MMP10, DCDC2B, CDK5R1, MLH3, SH3GL2
